Organism: Bos taurus
Source: Gene Ontology annotations
Aspect: biological process
Evidence codes: IEA electronic annotation

Genes annotated directly (2):
- ALDOB (aldolase, fructose-bisphosphate B): involved in, IEA
- TKFC (triokinase and FMN cyclase): involved in, IEA

GO term: fructose catabolic process
The chemical reactions and pathways resulting in the breakdown of fructose, the ketohexose arabino-2-hexulose.
Identifier: GO:0006001
Synonyms: fructose breakdown; fructose catabolism; fructose degradation
Parent terms: is a fructose metabolic process; is a hexose catabolic process
